Phenotype: utilization of nitrogen source: decreased (tyrosine)
Species: Nakaseomyces glabratus CBS 138
Database: Candida Genome Database phenotype annotations
Parent terms: is a utilization of nitrogen source: decreased

Genes whose perturbation gives this phenotype (1):
- GLN3 (nitrogen-responsive transcriptional regulator GLN3): null, haploid, classical genetics PMID:33879640
